PMC5355058-oncotarget-08-12820-s003.xlsx-Exclusive DM genes-N1 X N2 DMPK
Homo sapiens, Enrichr library Rummagene kinases

Study: PMC5355058
Set type: gene sets mined from supplementary tables of open-access papers
Resource: https://rummagene.com/

Genes (24):
- CDK12 (cyclin dependent kinase 12)
- DLL1 (delta like canonical Notch ligand 1)
- FGFR4 (fibroblast growth factor receptor 4)
- GFPT2 (glutamine--fructose-6-phosphate transaminase 2)
- HAUS5 (HAUS augmin like complex subunit 5)
- HOXC6 (homeobox C6)
- MATN1 (matrilin 1)
- PARP12 (poly(ADP-ribose) polymerase family member 12)
- PGS1 (phosphatidylglycerophosphate synthase 1)
- PTRH2 (peptidyl-tRNA hydrolase 2)
- RBSN (rabenosyn, RAB effector)
- S100A11 (S100 calcium binding protein A11)
- SERF2 (small EDRK-rich factor 2)
- SH3PXD2B (SH3 and PX domains 2B)
- SLC9D1 (solute carrier family 9 member D1)
- SYCP1 (synaptonemal complex protein 1)
- TMEM52 (transmembrane protein 52)
- TRIM39 (tripartite motif containing 39)
- TYW1 (tRNA-yW synthesizing protein 1 homolog)
- TYW1B (tRNA-yW synthesizing protein 1 homolog B)
- VMP1 (vacuole membrane protein 1)
- ZBTB9 (zinc finger and BTB domain containing 9)
- ZDHHC20 (zDHHC palmitoyltransferase 20)
- ZFPM1 (zinc finger protein, FOG family member 1)
